Organism: Mus musculus
Source: miEAA, GO Annotations indirect mature

microRNAs (10):
- mmu-miR-467f
- mmu-miR-340-5p
- mmu-miR-329-3p
- mmu-miR-466f-3p
- mmu-miR-466q
- mmu-miR-669c-3p
- mmu-miR-140-3p
- mmu-miR-497b
- mmu-miR-362-3p
- mmu-miR-7b-5p

microRNA set: metanephric loop of Henle development (GO:0072236)
